voltage-gated channel activity
Canis lupus familiaris, Gene Ontology annotations

Enables the transmembrane transfer of a solute by a channel whose open state is dependent on the voltage across the membrane in which it is embedded.

Identifier: GO:0022832
Parent terms: is a gated channel activity
Child terms with annotated genes: voltage-gated monoatomic ion channel activity (158)
Aspect: molecular function
Evidence codes: IEA electronic annotation

Genes annotated directly: enables, IEA (6):
- CALHM6 (calcium homeostasis modulator family member 6)
- CALHM3 (calcium homeostasis modulator 3)
- TPCN2 (two pore segment channel 2)
- TMEM266 (transmembrane protein 266)
- CALHM1 (calcium homeostasis modulator 1)
- TPCN1 (two pore segment channel 1)

Further genes annotated to more specific terms (155):
KCNK12, CACNG1, KCNV1, KCNJ16, CACNA1E, HCN2, KCND2, GPR89A, KCNQ3, KCNK7, CACNA1F, CACNA1G, VDAC1, CATSPER1, KCNC4, CACNG2, KCNH5, KCNQ4, KCNC2, NRROS, KCNJ15, CACNA2D4, KCNS1, CATSPER3, KCNK10,
CLCN1, CACNG7, CACNA1D, KCNS3, VDAC3, KCNK3, KCNA3, GRIN2A, CACNB4, GRIN2B, KCNAB3, KCNC1, KCNJ13, GRIN3B, KCNA5, KCNK1, KCNF1, KCNAB1, KCNA2, KCNQ1, KCNE3, KCNB1, KCNA6, KCNE2, KCNH4,
KCNH3, KCNJ2, KCNS2, KCNG1, KCNJ14, CACNG3, GRIN3A, KCNQ2, KCNK16, CNGA4, KCNG3, PKD2, KCNA10, KCNA7, CLCN4, TMC2, VDAC2, SNAP25, KCNJ1, KCNE5, GRIN1, LRRC52, KCNAB2, CACNA1I, A0A8I3PKJ5,
KCNK17, RYR1, CACNA1A, CACNB2, KCNH7, CACNG4, A0A8I3PYI8, KCNMA1, KCNK5, KCNB2, CACNA2D1, CACNA1H, CLCN2, CACNA1B, HCN4, CATSPER2, KCND3, CLCN6, CATSPER4, SCN1A, KCNJ11, KCNJ12, KCNV2, KCNT2, LRRC55,
SCN2B, HVCN1, KCNJ10, CACNB3, KCNH8, HCN1, TMC4, A0A8I3P4I4, TMC1, KCNK6, A0A8I3NLF3, KCNT1, KCNC3, HCN3, CACNA2D2, LRRC26, KCNJ8, KCNK9, KCNJ3, KCNH2, KCNH6, KCNQ5, KCNG4, CACNA1C, CACHD1,
SLC17A3, KCNA4, GRM7, LOC102152873, A0A8I3N421, CACNA2D3, KCNJ6, KCNH1, KCNIP2, CACNG5, KCND1, GRIN2D, TMEM87A, KCNK15, CACNA1S, KCNA1, A0A8I3RPF5, CACNG8, CLCN5, CLCN3, CLCNK, KCNJ9, KCNN3, GRIN2C, KCNK13,
CACNB1, TSPOAP1, KCNK18, A0A8I3NFJ8, KCNK4
